abnormal heart ventricle shape
Mus musculus, Mouse Genome Informatics, Mammalian Phenotype annotations of single-gene genotypes

any anomaly in the characteristic surface outline or contour of one or both heart ventricles

Identifier: MP:0031530
Synonyms: abnormal cardiac ventricle shape; abnormal cardiac ventricular shape; abnormal heart ventricular shape
Parent terms: is a abnormal heart shape; is a abnormal heart ventricle morphology

Genes whose perturbation gives this phenotype (3):
- Nkx2-5 (NK2 homeobox 5): Nkx2-5<tm1Wehi>/Nkx2-5<tm1Wehi> PMID:7628699; Nkx2-5<tm2Siz>/Nkx2-5<tm2Siz> PMID:15085192
- Rxra (retinoid X receptor alpha): Rxra<tm1Rev>/Rxra<tm1Rev> PMID:7638202
- Tbx5 (T-box 5): Tbx5<tm1.1Jse>/Tbx5<+> PMID:11572777
